Organism: Homo sapiens
Source: miEAA, GO Annotations indirect mature

microRNAs (45):
- hsa-miR-23c
- hsa-miR-21-5p
- hsa-miR-122-5p
- hsa-miR-421
- hsa-miR-4430
- hsa-miR-891a-3p
- hsa-miR-4714-5p
- hsa-miR-1237-3p
- hsa-miR-130a-5p
- hsa-miR-4662a-3p
- hsa-miR-34a-5p
- hsa-miR-4717-3p
- hsa-miR-6501-5p
- hsa-miR-412-3p
- hsa-miR-23b-3p
- hsa-miR-6754-3p
- hsa-miR-4423-5p
- hsa-miR-4778-3p
- hsa-miR-200c-5p
- hsa-miR-6499-3p
- hsa-miR-514a-5p
- hsa-miR-5585-3p
- hsa-miR-3652
- hsa-miR-6837-3p
- hsa-miR-6868-3p
- hsa-miR-4709-5p
- hsa-miR-23a-3p
- hsa-miR-552-3p
- hsa-miR-5693
- hsa-miR-504-3p
- hsa-miR-155-5p
- hsa-miR-5688
- hsa-miR-3135b
- hsa-miR-125a-3p
- hsa-miR-495-3p
- hsa-miR-577
- hsa-miR-550b-3p
- hsa-miR-1267
- hsa-miR-143-5p
- hsa-miR-744-3p
- hsa-miR-3664-5p
- hsa-miR-367-5p
- hsa-miR-1248
- hsa-miR-550a-3p
- hsa-miR-5698

microRNA set: 1,4-alpha-oligoglucan phosphorylase activity (GO:0004645)
